# Premature Obstetric Labor

Organism: Homo sapiens
Source: DisGeNET, all sources
Class: Pathologic Function

Score 0.3 or more (2):
- CCL2 (C-C motif chemokine ligand 2)
- IL6 (interleukin 6)

Score 0.1 to 0.3 (1):
GJB2

Score below 0.1, mostly text-mined (15):
TNF, RHOA, CRH, DIAPH1, F2R, ICAM1, IL1B, ITIH2, PECAM1, PGR, REN, SELE, TAC3, VCAM1, PTGES

UMLS: C0022876
